extracellularly glutamate-gated chloride channel activity
Mus musculus, Gene Ontology annotations

Enables the transmembrane transfer of a chloride ion by a channel that opens when glutamate is bound by the channel complex or one of its constituent parts on the extracellular side of the plasma membrane.

Identifier: GO:0008068
Synonyms: extracellular-glutamate-gated chloride channel activity
Parent terms: is a extracellularly glutamate-gated ion channel activity; is a chloride channel activity; is a ligand-gated monoatomic anion channel activity
Aspect: molecular function
Evidence codes: IDA direct assay

Genes annotated directly (2):
- Slc17a7 (solute carrier family 17 (sodium-dependent inorganic phosphate cotransporter), member 7): enables, IDA PMID:19169251
- Slc1a7 (solute carrier family 1 (glutamate transporter), member 7): enables, IDA PMID:16973698; IDA PMID:32233906
